# GOBP_ESTABLISHMENT_OF_CELL_POLARITY

Organism: Homo sapiens
Source: MSigDB 2026.2.Hs, GO biological process

establishment of cell polarity

Members (124):
- ABL1 (ABL proto-oncogene 1, non-receptor tyrosine kinase)
- ABL2 (ABL proto-oncogene 2, non-receptor tyrosine kinase)
- ALPK2 (alpha kinase 2)
- AMOT (angiomotin)
- AMOTL1 (angiomotin like 1)
- AMOTL2 (angiomotin like 2)
- ANKFN1 (ankyrin repeat and fibronectin type III domain containing 1)
- ARFGEF1 (ARF guanine nucleotide exchange factor 1)
- ARHGEF11 (Rho guanine nucleotide exchange factor 11)
- ARHGEF2 (Rho/Rac guanine nucleotide exchange factor 2)
- ARL14 (ARF like GTPase 14)
- BCCIP (BRCA2 and CDKN1A interacting protein)
- BRSK1 (BR serine/threonine kinase 1)
- BRSK2 (BR serine/threonine kinase 2)
- CAMSAP3 (calmodulin regulated spectrin associated protein family member 3)
- CCDC66 (coiled-coil domain containing 66)
- CCL19 (C-C motif chemokine ligand 19)
- CCL21 (C-C motif chemokine ligand 21)
- CCR7 (C-C motif chemokine receptor 7)
- CDC42 (cell division cycle 42)
- CDH5 (cadherin 5)
- CDK5RAP2 (CDK5 regulatory subunit associated protein 2)
- CENPA (centromere protein A)
- CFL1 (cofilin 1)
- CLASP1 (cytoplasmic linker associated protein 1)
- CRB2 (crumbs cell polarity complex component 2)
- CRTAM (cytotoxic and regulatory T cell molecule)
- CYRIB (CYFIP related Rac1 interactor B)
- CYTH1 (cytohesin 1)
- CYTH3 (cytohesin 3)
- DCTN1 (dynactin subunit 1)
- DOCK7 (dedicator of cytokinesis 7)
- DOCK8 (dedicator of cytokinesis 8)
- DYNLT1 (dynein light chain Tctex-type 1)
- ENKD1 (enkurin domain containing 1)
- EPHB1 (EPH receptor B1)
- FAM89B (family with sequence similarity 89 member B)
- FBF1 (Fas binding factor 1)
- FERMT1 (FERM domain containing kindlin 1)
- FEZ1 (fasciculation and elongation protein zeta 1)
- FGF13 (fibroblast growth factor 13)
- FLOT2 (flotillin 2)
- FOXJ1 (forkhead box J1)
- FRMD4A (FERM domain containing 4A)
- FRMD4B (FERM domain containing 4B)
- FSCN1 (fascin actin-bundling protein 1)
- GJA1 (gap junction protein alpha 1)
- GNAI1 (G protein subunit alpha i1)
- GOLPH3 (golgi phosphoprotein 3)
- GPSM1 (G protein signaling modulator 1)
- GPSM2 (G protein signaling modulator 2)
- GSK3B (glycogen synthase kinase 3 beta)
- GSN (gelsolin)
- HDAC3 (histone deacetylase 3)
- HTT (huntingtin)
- INPPL1 (inositol polyphosphate phosphatase like 1)
- INSC (INSC spindle orientation adaptor protein)
- ITGB1 (integrin subunit beta 1)
- KANK1 (KN motif and ankyrin repeat domains 1)
- KAT5 (lysine acetyltransferase 5)
- KIF20B (kinesin family member 20B)
- KIF25 (kinesin family member 25)
- KRIT1 (KRIT1 ankyrin repeat containing)
- LLGL1 (LLGL scribble cell polarity complex component 1)
- LLGL2 (LLGL scribble cell polarity complex component 2)
- MAP4 (microtubule associated protein 4)
- MAPRE1 (microtubule associated protein RP/EB family member 1)
- MARK2 (microtubule affinity regulating kinase 2)
- MISP (mitotic spindle positioning)
- MOS (MOS proto-oncogene, serine/threonine kinase)
- MPP7 (MAGUK p55 scaffold protein 7)
- MSN (moesin)
- MYO18A (myosin XVIIIA)
- MYO9A (myosin IXA)
- NDC80 (NDC80 kinetochore complex component)
- NDE1 (nudE neurodevelopment protein 1)
- NDEL1 (nudE neurodevelopment protein 1 like 1)
- NHERF1 (NHERF family PDZ scaffold protein 1)
- NSFL1C (NSFL1 cofactor)
- NUMA1 (nuclear mitotic apparatus protein 1)
- OPHN1 (oligophrenin 1)
- PAFAH1B1 (platelet activating factor acetylhydrolase 1b regulatory subunit 1)
- PAK1 (p21 (RAC1) activated kinase 1)
- PARD3 (par-3 family cell polarity regulator)
- PARD3B (par-3 family cell polarity regulator beta)
- PATJ (PATJ crumbs cell polarity complex component)
- PHLDB2 (pleckstrin homology like domain family B member 2)
- PKHD1 (PKHD1 ciliary IPT domain containing fibrocystin/polyductin)
- PLEKHG3 (pleckstrin homology and RhoGEF domain containing G3)
- PRICKLE1 (prickle planar cell polarity protein 1)
- PRKCI (protein kinase C iota)
- PRKCZ (protein kinase C zeta)
- PTK2 (protein tyrosine kinase 2)
- RAB10 (RAB10, member RAS oncogene family)
- RAB11FIP2 (RAB11 family interacting protein 2)
- RACK1 (receptor for activated C kinase 1)
- RAP1B (RAP1B, member of RAS oncogene family)
- RHOA (ras homolog family member A)
- RHOJ (ras homolog family member J)
- RHOQ (ras homolog family member Q)
- RHOU (ras homolog family member U)
- RHOV (ras homolog family member V)
- RIPOR2 (RHO family interacting cell polarization regulator 2)
- ROCK1 (Rho associated coiled-coil containing protein kinase 1)
- ROCK2 (Rho associated coiled-coil containing protein kinase 2)
- RUFY3 (RUN and FYVE domain containing 3)
- SAPCD2 (suppressor APC domain containing 2)
- SCRIB (scribble planar cell polarity protein)
- SDCCAG8 (SHH signaling and ciliogenesis regulator SDCCAG8)
- SH3BP1 (SH3 domain binding protein 1)
- SHTN1 (shootin 1)
- SIPA1L3 (signal induced proliferation associated 1 like 3)
- SKA1 (spindle and kinetochore associated complex subunit 1)
- SKA2 (spindle and kinetochore associated complex subunit 2)
- SKA3 (spindle and kinetochore associated complex subunit 3)
- SLC9A6 (solute carrier family 9 member A6)
- SNX27 (sorting nexin 27)
- SPDL1 (spindle apparatus coiled-coil protein 1)
- STK11 (serine/threonine kinase 11)
- SYNE4 (spectrin repeat containing nuclear envelope family member 4)
- TRAF3IP2 (TRAF3 interacting protein 2)
- UBXN2B (UBX domain protein 2B)
- WWC1 (WW and C2 domain containing 1)
- ZW10 (zw10 kinetochore protein)

Exact source: GO:0030010
